Gene list: positive regulation of histone acetylation
Species: Homo sapiens
Database: Harmonizome dataset GO Biological Process Annotations 2015
Description: Any process that activates or increases the frequency, rate or extent of the addition of an acetyl group to a histone protein. (Gene Ontology, GO_0035066)
Link: http://amigo.geneontology.org/amigo/term/GO:0035066
Set type: biological process

Genes (19):
ARID5A, ARRB1, BRCA1, BRD7, FOXP3, IL1B, LIF, MAPK3, MUC1, NAP1L2, NOS1, PAXIP1, PPARGC1A, RPS6KA4, RPS6KA5, RUVBL2, SNAI2, TGFB1, WBP2
